Disease: autosomal recessive limb-girdle muscular dystrophy type 28
Species: Homo sapiens
Database: Rat Genome Database disease ontology annotations
Description: An autosomal recessive limb-girdle muscular dystrophy characterized by progressive muscle weakness affecting the proximal and axial muscles of the upper and lower limbs that has material basis in homozygous or compound heterozygous mutation in the HMGCR gene on chromosome 5q13.
Identifier: DOID:0061130
Synonyms: autosomal recessive limb-girdle muscular dystrophy-28; LGMDR28; Limb-girdle, type 28R; MYOPATHY, LIMB-GIRDLE, ADULT-ONSET
Parent terms: is a autosomal recessive limb-girdle muscular dystrophy
Evidence codes: IAGP association of genotype and phenotype

Genes annotated directly (1):
- HMGCR (3-hydroxy-3-methylglutaryl-CoA reductase): IAGP from ClinVar; IAGP from OMIM; IAGP from ClinVar PMID:25741868
